Set: MP_ABNORMAL_HAIR_FOLLICLE_OUTER_ROOT_SHEATH_MORPHOLOGY
Species: Mus musculus
Database: MSigDB 2026.2.Mm, Mammalian Phenotype Ontology
Description: any structural anomaly of the outermost layer of the hair follicle that merges proximally with the basal layer of the interfollicular epidermis and distally with the hair bulb
Exact source: MP:0010684

Members (13):
- Bmp7 (bone morphogenetic protein 7)
- Dsg4 (desmoglein 4)
- Tmprss6 (transmembrane serine protease 6)
- Scd1 (stearoyl-Coenzyme A desaturase 1)
- Pex3 (peroxisomal biogenesis factor 3)
- Ctsl (cathepsin L)
- Sgk3 (serum/glucocorticoid regulated kinase 3)
- Gsdma3 (gasdermin A3)
- Acer1 (alkaline ceramidase 1)
- Herc3 (hect domain and RLD 3)
- Hr (Hr, lysine demethylase and nuclear receptor corepressor)
- Kdm7a (lysine (K)-specific demethylase 7A)
- Aars1 (alanyl-tRNA synthetase 1)
